Compound: NS-8593
Species: Homo sapiens
Database: Probes & Drugs

Targets (5):
- HDAC6 (histone deacetylase 6): biochemical pActivity 5.86
- KCNN1 (potassium calcium-activated channel subfamily N member 1): blocker; biochemical pActivity 6.4
- KCNN2 (potassium calcium-activated channel subfamily N member 2): blocker; biochemical pActivity 6.4
- KCNN3 (potassium calcium-activated channel subfamily N member 3): antagonist; biochemical pActivity 6.1; cellular pActivity 6.4
- TRPM7 (transient receptor potential cation channel subfamily M member 7): inhibitor; biochemical pActivity 5.8; cellular pActivity 5.41
